PMC8519482-pone.0258427.s006.xlsx-DEG Irie up-geneID
Homo sapiens, Enrichr library Rummagene signatures

Study: PMC8519482
Set type: gene sets mined from supplementary tables of open-access papers
Resource: https://rummagene.com/

Labelled up (656):
AADAC ABCA2 ABCA8 ABCF2 ABCF2-H2BK1 ABO ACADS ACAN ACAP3 ACE2 ACKR3 ACTA2 ADAM12 ADAM18 ADAM28 ADAMTS15 ADAMTS20 ADAMTSL2 ADAP1 ADARB2 ADGRA2 ADGRB2 ADGRE2 ADGRE5 ADORA1
ADORA2A AFP AGT AJM1 ALDH1A1 ALOX15 AMIGO2 AMN ANGPTL2 ANGPTL6 ANO1 ANXA1 AP1S1 APOA1 APOA2 APOA4 APOB APOL1 APOL2 ARC AREG ARFGAP1 ARHGDIB ARHGEF25 ARID5A
ARMCX5-GPRASP2 ARRDC4 ARSI ASGR1 ASPG ASPHD1 ATF3 AXL BCL2L2 BDKRB1 BDKRB2 BIRC3 BIRC7 BMP2 BRSK1 BST2 BTG2 C1QTNF1 C1R C4A C4B C4B_2 CACNA1H CALB2 CAT
CAV2 CBX8 CCDC169-SOHLH2 CCDC184 CCDC68 CCDC78 CCKBR CCL2 CCL20 CCN1 CCN4 CCR7 CD24 CD44 CD68 CD82 CDC42EP5 CDH10 CDH11 CDH13 CDH6 CDKN1A CDKN1C CDKN2A CDKN2B
CEBPB CEBPD CGA CGB1 CGB2 CGB3 CGB5 CGB7 CGB8 CHCHD10 CHI3L1 CILP2 CLEC11A CLEC12A CMKLR1 CNTFR CNTN4 CNTN5 COL11A2 COL13A1 COL14A1 COL15A1 COL16A1 COL18A1 COL1A1
COL1A2 COL3A1 COL5A1 COL5A2 COL6A1 COL6A2 COL6A3 COLEC10 COLEC11 CPA1 CPA4 CPED1 CPNE7 CPZ CRABP2 CRB2 CREB3L3 CSF1 CSRNP1 CTSB CTSF CXCL1 CXCL10 CXCL2 CXCL3
CYGB CYP27A1 CYRIA CYSLTR2 DACT1 DAPK3 DBH DCN DES DIO3 DIRAS1 DKK1 DLK1 DMRTC1 DMRTC1B DNASE1L1 DPEP1 DPP4 DRD2 DRD4 DUOX2 DUOXA1 DUOXA2 DUSP1 DUSP2
DUSP6 DUSP9 EDIL3 EEF1A2 EFHD2 EGFL6 EGFL7 EGR4 ELFN2 EMC10 EMILIN1 ENTREP2 EPAS1 EPS8 ESPN ETS2 ETV2 F10 F2RL2 F3 F7 FABP1 FAM114A1 FAM163B FAM43A
FGB FGF7 FIBIN FKBP10 FKBP7 FKBP8 FLI1 FLNC FLT1 FMC1 FMC1-LUC7L2 FMO1 FMOD FMR1 FN1 FOS FOSB FOXA2 FOXC1 FOXC2 FOXD1 FOXF2 FOXP4 FREM1 FST
FZD2 FZD7 FZD8 G0S2 GABRG3 GADD45A GADD45B GALNT14 GAREM2 GARIN5A GATA6 GBGT1 GBP1 GBP2 GBP3 GCGR GDF15 GDF6 GEM GFPT2 GIPR GLB1L3 GLP2R GNG11 GPBAR1
GPRASP2 GPRC5C GREM2 GRIA3 GRIP2 H4C1 H4C11 H4C12 H4C13 H4C14 H4C15 H4C16 H4C2 H4C3 H4C4 H4C5 H4C6 H4C8 H4C9 HABP2 HAGHL HAND1 HAND2 HAS1 HAVCR1
HCAR2 HCAR3 HELZ2 HES1 HGF HMGCS2 HNF1B HNF4A HOMER3 HOPX HOXA11 HOXA13 HOXB13 HOXB2 HOXB3 HOXB4 HOXB6 HOXB8 HOXB9 HOXC4 HOXC6 HOXC8 HOXD10 HOXD11 HOXD13
HOXD9 HPSE2 HRC HRH1 HSD17B2 HSF4 HSPA1B HSPB7 HTRA1 HTRA3 ICAM5 IER5L IFI30 IFITM10 IGDCC3 IGDCC4 IGF2 IGFBP3 IGFBP4 IGFBP5 IGFBP6 IHH IL11 IL18R1 IL1A
IL1B IL1R1 IL2RB IL7R IMPDH1 INHBA INKA1 INMT IQSEC3 ISL1 ITGA1 ITGA11 ITGA8 JDP2 JOSD2 JUN JUNB KAZALD1 KCNF1 KCNG1 KCNIP3 KCNK3 KCNQ2 KDR KLF15
KLF2 KLF9 KLHDC8B KRT79 LAMA1 LAMB3 LAMC3 LAYN LDLRAD4 LGALS3BP LHB LIF LIPG LIX1 LMNA LOX LOXL2 LOXL3 LRFN1 LRFN5 LRP3 LRRC4B LRRC4C LRRN4 LUM
LURAP1L MAF MAFK MAOA MAPK15 MAPK8IP3 MAPRE3 MASP1 MAT1A MATN1 METRNL MFAP4 MGARP MGP MLC1 MMP1 MMP10 MMP23B MMP28 MMP9 MOB3C MPG MPPED2 MRC2 MRGPRF
MXRA8 MYG1 MYH14 NDNF NETO1 NGFR NHERF2 NID1 NID2 NKD2 NKX2-5 NKX3-1 NOG NPAS2 NPR1 NPTX1 NPTX2 NPTXR NPY NPY5R NR2F1 NR2F2 NR4A1 NR4A3 NRTN
NTRK2 OAF OCA2 ODAM OPRL1 OSR1 P2RY1 P3H3 P4HA2 PALM PAMR1 PANX2 PARM1 PARVB PCDHB15 PCDHB5 PCK1 PCOLCE PDE4A PDE7B PDGFA PDGFRA PDIA5 PDK4 PDLIM2
PDLIM3 PDZRN4 PEAR1 PELI2 PENK PGF PGGHG PHLDA1 PID1 PITX1 PITX2 PKNOX2 PLA2G4A PLAGL1 PLAT PLAU PLEKHN1 PLK3 PLXNA4 POSTN PPFIA4 PPP1R9B PPP2R5B PRDM6 PRG2
PRKD1 PROK1 PRRX1 PTGES PTGFR PTGR3 PTGS1 PTGS2 PTH1R PTPRN PYCR1 RAB3C RAB3IL1 RANBP3L RAPGEF3 RARG RASA3 RASA4 RASA4B RASAL1 RASL11A RBP4 RCAN1 REEP6 RELN
REN RGL1 RGS1 RGS11 RGS16 RGS4 RHOBTB1 RIMBP2 RIN1 RIPOR2 RNF152 RRAGD RSPO3 RTL1 S100A14 S100A6 S1PR5 SAMD14 SAMD4A SBSN SCARF2 SCO2 SDF4 SECTM1 SEMA6B
SERF1A SERF1B SERPINE1 SERPINF2 SFXN3 SGMS2 SH3TC1 SHANK1 SHISAL1 SIK1 SIX5 SLA SLC12A7 SLC17A9 SLC1A1 SLC22A17 SLC22A3 SLC22A7 SLC39A2 SLC40A1 SLC6A19 SLC9A5 SLCO2B1 SMARCD3 SMIM3
SMIM38 SNAI2 SNCAIP SOCS3 SOHLH2 SORCS2 SOWAHB SOX2 SPACDR SPARC SPHK1 SPOCD1 SPOCK1 SPON2 SQOR SRPX SRRM3 SSPN SSTR1 ST6GALNAC4 ST8SIA1 STC1 STC2 STXBP6 SUCNR1
SULT1C3 SULT1C4 SYNC SYNPO SYT4 TBX2 TBX20 TBX3 TCF21 TCIM TENT5A TFF1 TFPI2 TGFB1 TGFBI TGFBR3 TGM2 THBS1 TICAM2 TLE2 TLE5 TLE6 TLR4 TM4SF1 TMEM132C
TMEM151A TMEM176A TMEM176B TMEM59L TMEM63C TNFAIP3 TNFRSF10A TNFRSF10B TNFRSF10C TNFRSF10D TNFRSF11B TNFRSF1B TOGARAM2 TRABD2B TREM1 TRPC4 TSC22D3 TSHZ1 TSLP TSPO TTR TWIST1 TXNIP UAP1L1 UBA7
UBASH3B UGT2B10 UGT2B11 UGT2B15 UGT2B17 UGT2B28 UGT2B4 UGT2B7 UNC5B VASN VCAM1 VEGFA VEGFC VGF VSIR VTN WNT11 ZBTB12 ZCCHC24 ZEB2 ZFP36 ZFP36L1 ZFPM1 ZIC2 ZIC5
ZNF121 ZNF354C ZNF467 ZNF469 ZNF503 ZNF597
